Organism: Homo sapiens
Source: Alliance of Genome Resources disease annotations
Evidence codes: IAGP association of genotype and phenotype; IDA direct assay; IEA electronic annotation; IEP expression pattern; IMP mutant phenotype

Associated genes (201):
- A4GNT: marker, IEP PMID:16441422
- ABCC2: marker, IEP PMID:19020751
- ABCC3: marker, IEP PMID:15688370
- ABCC5: marker, IEP PMID:15688370
- ABO (ABO, alpha 1-3-N-acetylgalactosaminyltransferase and alpha 1-3-galactosyltransferase): implicated, IAGP PMID:20103627
- ACVR1: marker, IEP PMID:9714055
- ACVR1B: marker, IEP PMID:9714055 | implicated, IAGP PMID:11248065; IAGP
- ACVR2A (activin A receptor type 2A): marker, IEP PMID:9714055
- ADAM15: marker, IEP PMID:17465204
- ADAM9: marker, IEP PMID:17465204
- ADGRE5: marker, IEP PMID:12428789
- ADH1C: implicated, IAGP PMID:19068087
- ADM (adrenomedullin): implicated, IMP PMID:17363587; IMP PMID:16841081
- AGER: marker, IEP PMID:20398646
- AGR2: marker, IEP PMID:19714807
- AGTR2: marker, IEP PMID:11916627
- AHR: marker, IEP PMID:12203118
- AKT1: implicated, IDA PMID:11595724 | marker, IEP PMID:20697673
- ALB: marker, IEP PMID:18154768; IEP PMID:20508721
- ALDH1A1: marker, IEP PMID:19216797
- ALDH2: implicated, IAGP PMID:15714130; IAGP PMID:19068087
- ALOX5: marker, IEP PMID:12163367 | implicated, IMP PMID:12481414
- ANG: marker, IEP PMID:8665497
- ANXA1 (annexin A1): implicated, IMP PMID:19173988 | marker, IEP PMID:17974280
- APAF1: marker, IEP PMID:17224646
- APC (APC regulator of Wnt signaling pathway): implicated, IAGP PMID:1423316
- APOA1: marker, IEP PMID:17332923; IEP PMID:17312459
- APOA4: marker, IEP PMID:16815451
- APOE: marker, IEP PMID:16215274
- ARPC1A: implicated, IAGP PMID:19145645
- ARTN (artemin): marker, IEP PMID:19304517; IEP PMID:20395845
- ATM: implicated, IAGP PMID:19147782; IAGP PMID:16520463; IAGP PMID:18381943 | marker, IEP PMID:22485171
- ATR: implicated, IAGP PMID:18381943
- ATRX: marker, IEP PMID:26026117
- B3GALT5: marker, IEP PMID:14555842
- BAD: implicated, IDA PMID:23523869
- BAG3 (BAG cochaperone 3): marker, IEP PMID:11513873
- BAG4 (BAG cochaperone 4): marker, IEP PMID:10799310
- BCL2L1: implicated, IMP PMID:17941720
- BID: implicated, IDA PMID:15943879
- BMI1: marker, IEP PMID:19585519
- BRAF: implicated, IMP PMID:22871572
- BRCA1: implicated, IAGP
- BRCA2: implicated, IAGP; IAGP PMID:22187320
- BUB1B: marker, IEP PMID:17242465
- CACYBP: marker, IEP PMID:18765951
- CAP1: marker, IEP PMID:19188911
- CAPN10: implicated, IAGP PMID:20178008
- CASP8: implicated, IAGP PMID:19843670; IAGP PMID:18483392
- CASP9: implicated, IDA PMID:19209030; IAGP PMID:20357690
- CAT: marker, IEP PMID:12499913
- CBX7: marker, IEP PMID:20185297
- CCKAR: marker via orthology, IEA based on Cckar (Rno) | marker, IEP PMID:10457335
- CCKBR: marker via orthology, IEA based on Cckbr (Rno) | implicated via orthology, IEA based on Cckbr (Rno) | implicated, IMP PMID:15688412
- CCL20: marker, IEP PMID:10225458
- CCND1: marker, IEP PMID:11751405; IEP PMID:12882690 | implicated, IMP PMID:22722256; IDA PMID:17541034
- CCNG1: implicated, IMP PMID:11177556
- CCR4: marker, IEP PMID:12761880
- CDC42: marker, IEP PMID:28181096
- CDK4: marker via orthology, IEA based on Cdk4 (Rno) | marker, IEP PMID:22761470
- CDKN2A: implicated, IAGP PMID:18772397
- CFTR: implicated, IAGP PMID:16227367
- CHEK1: implicated, IAGP PMID:18381943
- CLDN4 (claudin 4): implicated, IMP PMID:19555390 | marker, IEP PMID:19793693
- CXCR4: marker, IEP PMID:26259237
- CYCS: implicated, IDA PMID:11920648
- CYP17A1: implicated, IAGP PMID:19642097
- DAXX: marker, IEP PMID:26026117
- DNMT1: marker, IEP PMID:19424621
- DPYD: implicated, IMP PMID:18309485 | marker, IEP PMID:20072795
- E2F1: marker via orthology, IEA based on E2f1 (Rno)
- EGF: marker, IEP PMID:1347773
- EGFR: implicated, IMP PMID:17452677
- EIF4A3: marker, IEP PMID:15796914
- EPHA3: implicated, IDA PMID:14670182
- ERCC1 (ERCC excision repair 1, endonuclease non-catalytic subunit): implicated, IAGP PMID:27050953
- ERCC2: implicated, IAGP PMID:18544627; IAGP PMID:16458430; IDA PMID:21404106
- ERCC4: implicated, IAGP PMID:18544627
- EZH2: marker via orthology, IEA based on Ezh2 (Rno)
- FANCA: implicated, IAGP PMID:15591268
- FANCC: implicated, IDA PMID:16243825; IAGP PMID:15695377
- FANCG (FA complementation group G): implicated, IDA PMID:16243825
- FASLG: implicated, IDA PMID:11115536; IAGP PMID:18483392 | marker, IEP PMID:12370548
- FGF2: marker, IEP PMID:9293890; IEP PMID:11478488; IEP PMID:11562741 | implicated, IDA PMID:12670449
- FLT3LG (fms related receptor tyrosine kinase 3 ligand): implicated via orthology, IEA based on Flt3lg (Rno)
- FSCN1: marker, IEP PMID:17696949
- GDNF (glial cell derived neurotrophic factor): marker, IEP PMID:18652760
- GNAS: marker, IEP PMID:12771991
- GSTP1: implicated, IAGP PMID:19786118; IDA PMID:19536452
- HDAC1: marker, IEP PMID:19424621
- HGF: marker, IEP PMID:20017454
- HS3ST2: implicated, IDA PMID:12527896
- HSPB1: implicated, IDA PMID:21833720
- ICAM1: marker, IEP PMID:11815996
- IFNG: marker, IEP PMID:19152246
- IGF1: implicated, IAGP PMID:19064563
- IGF1R: implicated, IMP PMID:19885860; IMP PMID:14559833; IMP PMID:19732452
- IL10: implicated, IAGP PMID:19250218 | marker, IEP PMID:30304975; IEP PMID:17235586; IEP PMID:30610790
- IL13 (interleukin 13): marker, IEP PMID:18758789 | implicated, IMP PMID:12808442
- IL13RA2 (interleukin 13 receptor subunit alpha 2): implicated, IMP PMID:11748276
- IL1A: marker, IEP PMID:7787209
- IL1B: implicated, IAGP PMID:19251436 | marker, IEP PMID:7787209
- IL2: implicated, IDA PMID:9080118
- IL3: marker, IEP PMID:15843207
- IL4: implicated, IMP PMID:12097255 | marker, IEP PMID:19957810
- IL4R: marker, IEP PMID:18758789
- IL6: marker, IEP PMID:30610790; IEP PMID:30304975
- ILK: implicated, IAGP PMID:18772397
- INS: implicated, IDA PMID:19375425; IDA PMID:19572116; IAGP PMID:19152242
- ITGA11: implicated, IAGP PMID:18772397
- ITGA4: implicated, IAGP PMID:18772397
- ITGA9: implicated, IAGP PMID:18772397
- KDR: implicated, IDA PMID:19930156
- KRAS: implicated, IDA PMID:11115351; IAGP PMID:18772397; IAGP
- L1CAM: implicated, IMP PMID:22095073
- LIG3: implicated, IAGP PMID:19147782
- LIG4: implicated, IAGP PMID:19147782
- LUM: marker, IEP PMID:17671699 | implicated, IAGP PMID:19843670
- MANF: implicated, IAGP PMID:9174057
- MAP2K4: implicated, IAGP PMID:18772397
- MEN1: implicated, IDA PMID:17278096
- MET: marker via orthology, IEA based on Met (Rno) | marker, IEP PMID:15448002
- MGAT4A: marker, IEP PMID:16434023
- MGMT: marker, IEP PMID:19118063
- MIR107: marker, IEP PMID:28720759
- MKI67: marker, IEP PMID:20350215 | implicated, IDA PMID:20137856
- MMP2: marker, IEP PMID:11961486; IEP PMID:7635566
- MMP9: marker, IEP PMID:19629003; IEP PMID:7635566
- MPO: implicated, IAGP PMID:18205184
- MSLN: marker, IEP PMID:17019794 | implicated, IDA PMID:17785569; IMP PMID:18281514; IDA PMID:19843662
- MTAP: marker, IEP PMID:15534104
- MTHFR: implicated, IAGP PMID:16737574
- MTOR: implicated via orthology, IEA based on Mtor (Rno)
- MTR: implicated, IAGP PMID:18843018
- MTRR: implicated, IAGP PMID:18843018; IAGP PMID:18515090
- MUC1: implicated, IDA PMID:18383873; IDA PMID:18575732; IDA PMID:19129927; 1 more | marker, IEP PMID:14654947; IEP PMID:19055478
- MUC16 (mucin 16, cell surface associated): marker, IEP PMID:19377061
- MUC4: implicated, IMP PMID:17595659; IMP PMID:17406026 | marker, IEP PMID:20303649; IEP PMID:11751498; IEP PMID:16274046
- MUC5AC: marker, IEP PMID:14654947; IEP PMID:19377061
- MUC6: marker, IEP PMID:10209489
- NAP1L1 (nucleosome assembly protein 1 like 1): implicated, IMP PMID:25071868
- NAT1: implicated, IAGP PMID:18499698; IAGP PMID:18006927
- NAT2: implicated, IAGP PMID:18027363
- NCAM1: implicated, IDA PMID:10374842 | marker, IEP PMID:11249065
- NGFR: marker, IEP PMID:16704535
- NOS2: marker, IEP PMID:15165031
- NTRK1: marker, IEP PMID:16704535
- NUF2: marker, IEP PMID:26045769
- OGG1: implicated, IAGP PMID:18559563; IAGP PMID:17230526
- PAF1: implicated via orthology, IEA based on PAF1 (Sce)
- PALB2: implicated, IAGP PMID:19264984; IAGP
- PALLD: implicated, IAGP; IAGP PMID:17194196 | marker, IEP PMID:20436683
- PDGFRA: implicated, IMP PMID:14695158 | marker, IEP PMID:7665222
- PFN1: marker, IEP PMID:16215274
- POLB: implicated, IAGP PMID:17230526
- PPARD: marker, IEP PMID:17652168
- PPARG: implicated, IAGP PMID:19436234; IMP PMID:19152448
- PTCH1: marker, IEP PMID:19396459
- PTGS2 (prostaglandin-endoperoxide synthase 2): implicated, IAGP PMID:19062735; IAGP PMID:19422084; IMP PMID:20216081 | marker, IEP PMID:19820419
- RABL3: implicated, IAGP
- RAD51 (RAD51 recombinase): marker via orthology, IEA based on Rad51 (Rno)
- RAD54L: implicated, IAGP PMID:16540687
- RAP1GAP: marker, IEP PMID:16424023
- RECQL: implicated, IAGP PMID:16540687; IMP PMID:18422747; IAGP PMID:19768149
- RELA: marker, IEP PMID:9918209
- RET: marker, IEP PMID:16269310
- RRM2: implicated, IMP PMID:19568409
- RUNX3: implicated, IAGP PMID:18475302
- RXRA: implicated, IMP PMID:19152448
- SEL1L: implicated, IMP PMID:14508516
- SERPINA1: marker, IEP PMID:2323846
- SF3B4: marker, IEP PMID:28351319
- SLCO2B1: marker, IEP PMID:21625523
- SMAD2: marker, IEP PMID:10505717
- SMAD3: implicated, IAGP PMID:18772397
- SMAD4: implicated, IAGP PMID:18772397; IAGP
- SMAD7: marker, IEP PMID:10498890
- SMO (smoothened, frizzled class receptor): implicated, IMP PMID:22859707 | marker, IEP PMID:19396459
- SNCG: marker, IEP PMID:15221989
- SNW1: implicated, IAGP PMID:20056645
- SOD1 (superoxide dismutase 1): marker, IEP PMID:12499913
- SOD2: implicated, IAGP PMID:18205184; IDA PMID:12700280 | marker, IEP PMID:12499913
- SPP1: implicated, IDA PMID:15970685
- STK11: implicated, IAGP
- TCF7L2: implicated, IAGP PMID:18772397
- TGFA: implicated via orthology, IEA based on Tgfa (Rno) | marker, IEP PMID:1401070
- TGFB1: marker, IEP PMID:18787407; IEP PMID:16933058
- TGFBR2: marker, IEP PMID:9365135; IEP PMID:11866987 | implicated, IAGP PMID:18772397; IAGP PMID:9850059
- THBS1: implicated, IDA PMID:10766168; IMP PMID:16757110 | marker, IEP PMID:20203415
- TP53: implicated, IAGP PMID:18772397
- TYMP: implicated, IMP PMID:19671868
- UCK2: marker, IEP PMID:12149149
- UGT1A7: implicated, IAGP PMID:12806614
- VCAM1: marker, IEP PMID:17652277
- VHL: implicated, IAGP PMID:9488521; IAGP PMID:19690016
- WNT9A: implicated, IAGP PMID:18772397
- XPC: implicated, IAGP PMID:18559563
- XPO1: marker, IEP PMID:20003838
- XRCC1: implicated, IAGP PMID:16520463
- XRCC2: implicated, IAGP PMID:16540687; IAGP PMID:17986315
- XRCC3: implicated, IAGP PMID:18559563

Shown not to apply (4):
- CFTR : not implicated, IAGP PMID:17072959
- MANF : not implicated, IAGP PMID:17072959
- MTR : not implicated, IAGP PMID:16737574
- UGT1A7 : not implicated, IAGP PMID:17072959

Further genes annotated to more specific terms (85):
- MYC (MYC proto-oncogene, bHLH transcription factor)
- ADAM8 (ADAM metallopeptidase domain 8)
- MAPK1 (mitogen-activated protein kinase 1)
- PLAT (plasminogen activator, tissue type)
- EIF5AL1 (eukaryotic translation initiation factor 5A like 1)
- TP63 (tumor protein p63)
- PGF (placental growth factor)
- AKT3 (AKT serine/threonine kinase 3)
- APOC1 (apolipoprotein C1)
- CALR (calreticulin)
- VEGFD (vascular endothelial growth factor D)
- EIF5A2 (eukaryotic translation initiation factor 5A2)
- MUC3A (mucin 3A, cell surface associated)
- HRG (histidine rich glycoprotein)
- PCSK1 (proprotein convertase subtilisin/kexin type 1)
- TP73 (tumor protein p73)
- ACE2 (angiotensin converting enzyme 2)
- S100A8 (S100 calcium binding protein A8)
- RALBP1 (ralA binding protein 1)
- FOXM1 (forkhead box M1)
- GOT1 (glutamic-oxaloacetic transaminase 1)
- DACT2 (dishevelled binding antagonist of beta catenin 2)
- RALA (RAS like proto-oncogene A)
- TMPRSS3 (transmembrane serine protease 3)
- ANXA8 (annexin A8)
- MAPK8 (mitogen-activated protein kinase 8)
- VEGFC (vascular endothelial growth factor C)
- JAK1 (Janus kinase 1)
- RNF2 (ring finger protein 2)
- CDK6 (cyclin dependent kinase 6)
- RAC1 (Rac family small GTPase 1)
- CFHR3 (complement factor H related 3)
- PTPRM (protein tyrosine phosphatase receptor type M)
- ANXA5 (annexin A5)
- CHD3 (chromodomain helicase DNA binding protein 3)
- MAPK9 (mitogen-activated protein kinase 9)
- BTC (betacellulin)
- NFKB1 (nuclear factor kappa B subunit 1)
- RAF1 (Raf-1 proto-oncogene, serine/threonine kinase)
- CDKN1A (cyclin dependent kinase inhibitor 1A)
- NRAS (NRAS proto-oncogene, GTPase)
- PMS1 (PMS1 homolog 1, mismatch repair system component)
- KRT7 (keratin 7)
- TGFB3 (transforming growth factor beta 3)
- MAPK3 (mitogen-activated protein kinase 3)
- PLD1 (phospholipase D1)
- PAX6 (paired box 6)
- GSTT1 (glutathione S-transferase theta 1)
- MUC5B (mucin 5B, oligomeric mucus/gel-forming)
- MIR155 (microRNA 155)
- NME1 (NME/NM23 nucleoside diphosphate kinase 1)
- HEATR1 (HEAT repeat containing 1)
- AKR7A2 (aldo-keto reductase family 7 member A2)
- TGFBR1 (transforming growth factor beta receptor 1)
- VNN1 (vanin 1)
- MDM2 (MDM2 proto-oncogene)
- NTRK3 (neurotrophic receptor tyrosine kinase 3)
- CD59 (CD59 molecule (CD59 blood group))
- PTPRB (protein tyrosine phosphatase receptor type B)
- CCNE1 (cyclin E1)
- FUBP1 (far upstream element binding protein 1)
- ADGRB1 (adhesion G protein-coupled receptor B1)
- GLIPR2 (GLI pathogenesis related 2)
- TGFB2 (transforming growth factor beta 2)
- MIR494 (microRNA 494)
- HRAS (HRas proto-oncogene, GTPase)
- PIK3R2 (phosphoinositide-3-kinase regulatory subunit 2)
- ACE (angiotensin I converting enzyme)
- HSPA8 (heat shock protein family A (Hsp70) member 8)
- MAP2K1 (mitogen-activated protein kinase kinase 1)
- CD40 (CD40 molecule)
- KDM2B (lysine demethylase 2B)
- ANXA2 (annexin A2)
- MAPK10 (mitogen-activated protein kinase 10)
- SSTR4 (somatostatin receptor 4)
- SLC2A2 (solute carrier family 2 member 2)
- MCM7 (minichromosome maintenance complex component 7)
- HNRNPA2B1 (heterogeneous nuclear ribonucleoprotein A2/B1)
- CCNE2 (cyclin E2)
- PIK3CG (phosphatidylinositol-4,5-bisphosphate 3-kinase catalytic subunit gamma)
- SRC (SRC proto-oncogene, non-receptor tyrosine kinase)
- DNMT3B (DNA methyltransferase 3 beta)
- RALB (RAS like proto-oncogene B)
- EIF5A (eukaryotic translation initiation factor 5A)
- TSC2 (TSC complex subunit 2)

Disease: pancreatic cancer
An endocrine gland cancer located in the pancreas.
Identifier: DOID:1793
Synonyms: cancer of pancreas; cancer of the pancreas; malignant neoplasm of body of pancreas; malignant neoplasm of head of pancreas; malignant neoplasm of tail of pancreas; pancreas cancer
Parent terms: is a endocrine gland cancer; is a Pancreatic Neoplasms
Child terms with annotated genes: malignant exocrine pancreas neoplasm (132); pancreatic endocrine carcinoma (9); islet cell tumor (13); non-functioning pancreatic endocrine tumor (2)
